Organism: Homo sapiens
Source: Enrichr library Rare Diseases AutoRIF ARCHS4 Predictions
Set type: genes associated with a disease
Resource: https://amp.pharm.mssm.edu/geneshot/

Genes (200):
ABCC1, ABCD1, ABHD12, ABR, ACP2, ACP5, ADAP2, AKT1, AMDHD2, ANAPC2, ANXA11, AP1B1, AP5Z1, ARAP1, ARFGAP1, ARHGEF11, ARHGEF2, ARL8A, ASS1P5, BAX, C1QA, C1QC, CAPG, CAPNS1, CAPZB,
CD14, CD151, CD163, CD4, CD68, CD81, CEBPB, CENPB, CHMP4B, CHPF2, CIC, CLASRP, CLCN7, CLPTM1, CMKLR1, CSF1R, CSNK1G2, CTSB, CTSD, CTSL, CTSZ, CYBA, CYFIP1, DCAF15, DNM2,
DOT1L, DPP7, EHBP1L1, EMILIN2, EML3, ENG, ERF, FAM20C, FBRS, FCGRT, FHOD1, FLNA, FMNL3, FPR3, FURIN, GAA, GAK, GNAI2, GNB2, GPX1, GRAMD4, GRINA, GRN, HEXB, HMOX1,
HOMER3, IFI30, INF2, INPPL1, INTS1, ITGB5, KIAA0930, KLF16, LAMP1, LGMN, LHFPL2, LILRB4, LMF2, LRP1, MAN2B1, MAP7D1, MAPKAPK2, MERTK, METRNL, MGAT1, MINK1, MMP14, MMP9, MOGS, MRC2,
MVP, MYO9B, NAGLU, NCOR2, NDST1, NELFB, NIBAN2, NINJ1, NPL, NUCB1, OGFR, OLFML2B, OSCAR, PHRF1, PI4K2A, PIEZO1, PIK3R5, PILRA, PIP5K1C, PLD3, PLEKHM2, PLEKHO2, PLXNB2, PLXND1, PNPLA6,
PPARD, PPP1R12C, PPP1R18, PPP1R9B, PPP6R1, PRKCSH, PSAP, RAB35, RAB3IL1, RAB5C, RAB7B, RAPGEF1, RASSF4, RCN3, REXO1, RNASE1, RNH1, RP11-295K3.1, RPS6KA4, SART1, SBF1, SBNO2, SCAF1, SDF4, SEC61A1,
SEPTIN9, SH3BP1, SH3BP5L, SIGLEC9, SIRPA, SLC15A3, SLC16A3, SLC38A10, SLC39A13, SLC43A2, SLC4A2, SLC66A2, SLCO2B1, SPHK1, SPI1, STAB1, SYMPK, SZRD1, TAOK2, TBC1D2B, TBC1D9B, TCIRG1, TFE3, TIMP2, TLN1,
TMEM127, TMEM259, TNFRSF1A, TNIP1, TNS3, TOM1, TPCN1, TREM2, TSPAN4, TTYH3, TYK2, TYMP, TYROBP, U2AF2, UBTD1, UNC93B1, UPF1, USF2, VASP, VSIG4, WDR1, WDR81, XAB2, ZNF865, ZYX

Gene set: Lattice corneal dystrophy type 1
